thiamine pyrophosphate binding
Homo sapiens, Gene Ontology annotations

Binding to thiamine pyrophosphate, the diphosphoric ester of thiamine. Acts as a coenzyme of several (de)carboxylases, transketolases, and alpha-oxoacid dehydrogenases.

Identifier: GO:0030976
Synonyms: aneurine pyrophosphate binding; cocarboxylase binding; diphosphothiamin binding; thiamin pyrophosphate binding; TPP binding
Parent terms: is a vitamin binding; is a anion binding; is a cation binding; is a quaternary ammonium group binding; is a heterocyclic compound binding; is a sulfur compound binding
Aspect: molecular function
Evidence codes: IBA biological aspect of ancestor; IDA direct assay; IEA electronic annotation; IMP mutant phenotype

Genes annotated directly (8):
- DHTKD1 (dehydrogenase E1 and transketolase domain containing 1): enables, IEA
- HACL1 (2-hydroxyacyl-CoA lyase 1): enables, IDA PMID:10468558; IMP PMID:21708296; IEA; IBA
- HACL2 (2-hydroxyacyl-CoA lyase 2): enables, IEA
- OGDH (oxoglutarate dehydrogenase): enables, IDA PMID:24495017; IEA
- OGDHL (oxoglutarate dehydrogenase L): enables, IEA
- TKT (transketolase): enables, IBA
- TKTL1 (transketolase like 1): enables, IBA
- TKTL2 (transketolase like 2): enables, IBA
